GO term: phosphatidylinositol 3-kinase complex, class III, type II
Species: Homo sapiens
Database: Gene Ontology annotations
Description: A class III phosphatidylinositol 3-kinase complex that is involved in vacuolar protein sorting (VPS) via endosomes. In budding yeast, this complex consists of Vps30p, Vps34p, Vps38 and Vps15p.
Identifier: GO:0034272
Parent terms: is a phosphatidylinositol 3-kinase complex, class III
Aspect: cellular component
Evidence codes: IBA biological aspect of ancestor

Genes annotated directly: part of, IBA (5):
BECN2, PIK3C3, UVRAG, PIK3R4, BECN1
